Set: PMC3145766-pone.0022856.s007.xlsx-Down-reg-overrep-bp-BINGO-Unnamed 68
Species: Homo sapiens
Database: Enrichr library Rummagene signatures
Study: PMC3145766
Set type: gene sets mined from supplementary tables of open-access papers
Resource: https://rummagene.com/

Labelled down (11):
TRMT10C MMP25 CENPO TRNT1 CCDC102A MAGOH DEPDC1B GMDS TGM2 PAXIP1 UBP1
